# positive regulation of protein secretion

Organism: Bos taurus
Source: Gene Ontology annotations
Aspect: biological process
Evidence codes: IBA biological aspect of ancestor; IDA direct assay; IEA electronic annotation; ISS sequence or structural similarity

Any process that activates or increases the frequency, rate or extent of the controlled release of a protein from a cell.

Genes annotated directly (8):
- ANG (angiogenin, ribonuclease, RNase A family, 5): involved in, IDA PMID:2646638
- GOLPH3L (golgi phosphoprotein 3 like): involved in, ISS; IEA
- IER3IP1 (immediate early response 3 interacting protein 1): involved in, ISS; IBA
- INS (insulin): involved in, IDA (happens during lactation) PMID:10659969; IDA (happens during lactation) PMID:12018418; IDA (happens during lactation) PMID:9361208; IBA
- POFUT3 (protein O-fucosyltransferase 3): involved in, IEA; ISS
- TGFB1 (transforming growth factor beta 1): involved in, IEA; ISS
- TGFB2 (transforming growth factor beta 2): involved in, ISS
- TMED10 (transmembrane p24 trafficking protein 10): involved in, ISS; IEA

Genes annotated directly: involved in, IEA (10):
ABCG1, ANKRD1, ARF6, DNM1L, FGG, FRMD4A, IGF1, MYO18A, POFUT4, PPID

Further genes annotated to more specific terms (30):
- ABCC8 (ATP binding cassette subfamily C member 8)
- ADCY8 (adenylate cyclase 8)
- BAIAP3 (BAI1 associated protein 3)
- BLK (BLK proto-oncogene, Src family tyrosine kinase)
- C1QTNF3 (C1q and TNF related 3)
- CACNA2D1 (calcium voltage-gated channel auxiliary subunit alpha2delta 1)
- CACNG4 (calcium voltage-gated channel auxiliary subunit gamma 4)
- EFNA5 (ephrin A5)
- F2RL1 (F2R like trypsin receptor 1)
- GCG (glucagon)
- GCK (glucokinase)
- GHRH (growth hormone releasing hormone)
- GHRL (ghrelin and obestatin prepropeptide)
- GPER1 (G protein-coupled estrogen receptor 1)
- GPLD1 (glycosylphosphatidylinositol specific phospholipase D1)
- IRS2 (insulin receptor substrate 2)
- MCU (mitochondrial calcium uniporter)
- MLXIPL (MLX interacting protein like)
- NEUROD1 (neuronal differentiation 1)
- NLGN2 (neuroligin 2)
- NNAT (neuronatin)
- NR1H4 (nuclear receptor subfamily 1 group H member 4)
- OR51E2 (olfactory receptor family 51 subfamily E member 2)
- PDX1 (pancreatic and duodenal homeobox 1)
- PPP3CB (protein phosphatase 3 catalytic subunit beta)
- PTPN23 (protein tyrosine phosphatase non-receptor type 23)
- RAC1 (Rac family small GTPase 1)
- RFX6 (regulatory factor X6)
- TRPM5 (transient receptor potential cation channel subfamily M member 5)
- UCN3 (urocortin 3)

Identifier: GO:0050714
Synonyms: up regulation of protein secretion; up-regulation of protein secretion; upregulation of protein secretion
Parent terms: is a regulation of protein secretion; is a positive regulation of protein transport; is a positive regulation of secretion by cell
Regulates: positively regulates protein secretion
Child terms with annotated genes: positive regulation of insulin secretion (27); positive regulation of Wnt protein secretion (1); positive regulation of adiponectin secretion (1); positive regulation of renin secretion into blood stream (2)
